# Pontine Microangiopathy and Leukoencephalopathy, Autosomal Dominant

Organism: Homo sapiens
Source: Rat Genome Database disease ontology annotations
Evidence codes: IAGP association of genotype and phenotype

A form of cerebral small vessel disease (cSVD) resulting in the onset of recurrent ischemic strokes in the thirties or forties. Affected individuals develop progressive, cognitive and motor impairment, consistent with progressive multi-infarct dementia. Brain imaging shows lacunar infarcts, often with a pontine predilection, as well as diffuse leukoencephalopathy affecting various brain regions.

Genes annotated directly (2):
- COL4A1 (collagen type IV alpha 1 chain): IAGP from ClinVar; IAGP from OMIM; IAGP from ClinVar PMID:17078022; 7 more
- KAT6B (lysine acetyltransferase 6B): IAGP from ClinVar PMID:25741868

Identifier: DOID:9002417
Synonyms: DEMENTIA, HEREDITARY MULTI-INFARCT, SWEDISH TYPE; PADMAL
Parent terms: is a vascular disease; is a Leukoencephalopathies
